# Tub

Organism: Mus musculus
Source: miEAA, miRTarBase mature

microRNAs (3):
mmu-miR-19b-3p, mmu-let-7b-5p, mmu-miR-181a-5p
